# YAPC

Organism: Homo sapiens
Source: Harmonizome dataset Sanger Dependency Map Cancer Cell Line Proteomics
Set type: cell line
Association: gene-cell line associations by differential expression of genes across cell lines
Measurement: protein expression by mass spectrometry

cell line derived from Pancreatic Carcinoma Metastasis (Cell Model Passports, SIDM00411)

Higher abundance (97):
- WFS1 (wolframin ER transmembrane glycoprotein)
- HNRNPF (heterogeneous nuclear ribonucleoprotein F)
- FDX1 (ferredoxin 1)
- NDUFS6 (NADH:ubiquinone oxidoreductase subunit S6)
- BCL2L1 (BCL2 like 1)
- OGDHL (oxoglutarate dehydrogenase L)
- NDUFS1 (NADH:ubiquinone oxidoreductase core subunit S1)
- OCIAD2 (OCIA domain containing 2)
- LGALS3BP (galectin 3 binding protein)
- LNPEP (leucyl and cystinyl aminopeptidase)
- PLD2 (phospholipase D2)
- EVPL (envoplakin)
- GHDC (GH3 domain containing)
- NDUFV2 (NADH:ubiquinone oxidoreductase core subunit V2)
- NYX (nyctalopin)
- NUDT19 (nudix hydrolase 19)
- FXN (frataxin)
- DACT3 (dishevelled binding antagonist of beta catenin 3)
- CD109 (CD109 molecule)
- CRACR2B (calcium release activated channel regulator 2B)
- SP1 (Sp1 transcription factor)
- PCBD2 (pterin-4 alpha-carbinolamine dehydratase 2)
- SERF2 (small EDRK-rich factor 2)
- BAD (BCL2 associated agonist of cell death)
- ERH (ERH mRNA splicing and mitosis factor)
- BANF1 (barrier to autointegration nuclear assembly factor 1)
- SKI (SKI proto-oncogene)
- ECHS1 (enoyl-CoA hydratase, short chain 1)
- SORL1 (sortilin related receptor 1)
- TSR1 (TSR1 ribosome maturation factor)
- DLAT (dihydrolipoamide S-acetyltransferase)
- STIM1 (stromal interaction molecule 1)
- PLAG1 (PLAG1 zinc finger)
- DHRS4 (dehydrogenase/reductase 4)
- CDK5RAP3 (CDK5 regulatory subunit associated protein 3)
- PML (PML nuclear body scaffold)
- SYPL1 (synaptophysin like 1)
- CD47 (CD47 molecule)
- PTBP2 (polypyrimidine tract binding protein 2)
- TM9SF3 (transmembrane 9 superfamily member 3)
- NDUFS4 (NADH:ubiquinone oxidoreductase subunit S4)
- ME3 (malic enzyme 3)
- PRDX3 (peroxiredoxin 3)
- PARVB (parvin beta)
- ADGB (androglobin)
- STS (steroid sulfatase)
- NDUFA7 (NADH:ubiquinone oxidoreductase subunit A7)
- MRPL32 (mitochondrial ribosomal protein L32)
- SPCS2 (signal peptidase complex subunit 2)
- GDE1 (glycerophosphodiester phosphodiesterase 1)
- MRPL40 (mitochondrial ribosomal protein L40)
- LANCL2 (LanC like glutathione S-transferase 2)
- TMPRSS4 (transmembrane serine protease 4)
- PPDPF (pancreatic progenitor cell differentiation and proliferation factor)
- CISD2 (CDGSH iron sulfur domain 2)
- IDH3A (isocitrate dehydrogenase (NAD(+)) 3 catalytic subunit alpha)
- FANCI (FA complementation group I)
- ZFPL1 (zinc finger protein like 1)
- ASPH (aspartate beta-hydroxylase)
- BCAP31 (B cell receptor associated protein 31)
- ALG1 (ALG1 chitobiosyldiphosphodolichol beta-mannosyltransferase)
- PANK4 (pantothenate kinase 4 (inactive))
- ITFG1 (integrin alpha FG-GAP repeat containing 1)
- VDAC2 (voltage dependent anion channel 2)
- TAF15 (TATA-box binding protein associated factor 15)
- NFU1 (NFU1 iron-sulfur cluster scaffold)
- CPD (carboxypeptidase D)
- ABHD11 (abhydrolase domain containing 11)
- IDH3G (isocitrate dehydrogenase (NAD(+)) 3 non-catalytic subunit gamma)
- ERAP2 (endoplasmic reticulum aminopeptidase 2)
- RAD50 (RAD50 double strand break repair protein)
- RAB1B (RAB1B, member RAS oncogene family)
- ATAD1 (ATPase family AAA domain containing 1)
- ANKRD22 (ankyrin repeat domain 22)
- TMED1 (transmembrane p24 trafficking protein 1)
- GLUD1 (glutamate dehydrogenase 1)
- INTS7 (integrator complex subunit 7)
- NDUFB10 (NADH:ubiquinone oxidoreductase subunit B10)
- YIPF4 (Yip1 domain family member 4)
- ITM2C (integral membrane protein 2C)
- GLRX5 (glutaredoxin 5)
- INF2 (inverted formin 2)
- ITGA6 (integrin subunit alpha 6)
- TMEM63A (transmembrane protein 63A)
- MRPS18A (mitochondrial ribosomal protein S18A)
- SLC37A2 (solute carrier family 37 member 2)
- ILF3 (interleukin enhancer binding factor 3)
- UROD (uroporphyrinogen decarboxylase)
- CANT1 (calcium activated nucleotidase 1)
- HMGA2 (high mobility group AT-hook 2)
- SLFN5 (schlafen family member 5)
- HLA-E (major histocompatibility complex, class I, E)
- GTPBP2 (GTP binding protein 2)
- NDUFS5 (NADH:ubiquinone oxidoreductase subunit S5)
- KEAP1 (kelch like ECH associated protein 1)
- SLC12A2 (solute carrier family 12 member 2)
- ECH1 (enoyl-CoA hydratase 1)

Lower abundance (100):
- ABCB10 (ATP binding cassette subfamily B member 10)
- ABCF2 (ATP binding cassette subfamily F member 2)
- ACBD6 (acyl-CoA binding domain containing 6)
- ACTR1A (actin related protein 1A)
- ADIRF (adipogenesis regulatory factor)
- ATF7 (activating transcription factor 7)
- ATG3 (autophagy related 3)
- BCL3 (BCL3 transcription coactivator)
- BCL7B (BAF chromatin remodeling complex subunit BCL7B)
- C1orf198 (chromosome 1 open reading frame 198)
- CCDC167 (coiled-coil domain containing 167)
- CCDC86 (coiled-coil domain containing 86)
- CCDC9 (coiled-coil domain containing 9)
- CDH2 (cadherin 2)
- CLASP1 (cytoplasmic linker associated protein 1)
- CNOT2 (CCR4-NOT transcription complex subunit 2)
- COPG2 (coat protein complex I subunit gamma 2)
- DNM1P26 (dynamin 1 pseudogene 26)
- EEF1E1 (eukaryotic translation elongation factor 1 epsilon 1)
- EIF2B5 (eukaryotic translation initiation factor 2B subunit epsilon)
- EIF4A2 (eukaryotic translation initiation factor 4A2)
- EMC3 (ER membrane protein complex subunit 3)
- ENSA (endosulfine alpha)
- EXOC5 (exocyst complex component 5)
- EXOSC2 (exosome component 2)
- FKBP4 (FKBP prolyl isomerase 4)
- FNTA (farnesyltransferase, CAAX box, subunit alpha)
- GCLM (glutamate-cysteine ligase modifier subunit)
- GPATCH4 (G-patch domain containing 4 (gene/pseudogene))
- HSPA4L (heat shock protein family A (Hsp70) member 4 like)
- ITCH (itchy E3 ubiquitin protein ligase)
- KIF20A (kinesin family member 20A)
- KPNA1 (karyopherin subunit alpha 1)
- KRABD3 (KRAB domain containing 3)
- LLGL1 (LLGL scribble cell polarity complex component 1)
- LOC105369582
- MAD2L1 (mitotic arrest deficient 2 like 1)
- MAN2A2 (mannosidase alpha class 2A member 2)
- MAPRE3 (microtubule associated protein RP/EB family member 3)
- MPZL1 (myelin protein zero like 1)
- MRPS6 (mitochondrial ribosomal protein S6)
- MYO5C (myosin VC)
- NAA10 (N-alpha-acetyltransferase 10, NatA catalytic subunit)
- NAE1 (NEDD8 activating enzyme E1 subunit 1)
- NEDD4L (NEDD4 like E3 ubiquitin protein ligase)
- NFIB (nuclear factor I B)
- NSRP1 (nuclear speckle splicing regulatory protein 1)
- NYAP1 (neuronal tyrosine phosphorylated phosphoinositide-3-kinase adaptor 1)
- OTUD4 (OTU deubiquitinase 4)
- PARD3 (par-3 family cell polarity regulator)
- PIGG (phosphatidylinositol glycan anchor biosynthesis class G (EMM blood group))
- PLEKHF2 (pleckstrin homology and FYVE domain containing 2)
- PNP (purine nucleoside phosphorylase)
- POLR1E (RNA polymerase I subunit E)
- POLR1G (RNA polymerase I subunit G)
- POLR2B (RNA polymerase II subunit B)
- PPM1A (protein phosphatase, Mg2+/Mn2+ dependent 1A)
- PPP1CC (protein phosphatase 1 catalytic subunit gamma)
- PPP1R12A (protein phosphatase 1 regulatory subunit 12A)
- PRMT1 (protein arginine methyltransferase 1)
- PRPSAP1 (phosphoribosyl pyrophosphate synthetase associated protein 1)
- PSEN1 (presenilin 1)
- PSMF1 (proteasome inhibitor subunit 1)
- PSMG2 (proteasome assembly chaperone 2)
- RAB3GAP2 (RAB3 GTPase activating non-catalytic protein subunit 2)
- RANBP9 (RAN binding protein 9)
- RBBP5 (RB binding protein 5, histone lysine methyltransferase complex subunit)
- RNF14 (ring finger protein 14)
- RPL13A (ribosomal protein L13a)
- RPL36A (ribosomal protein L36a)
- RPP30 (ribonuclease P/MRP subunit p30)
- RPS10 (ribosomal protein S10)
- RPS19P3 (ribosomal protein S19 pseudogene 3)
- RSU1 (Ras suppressor protein 1)
- SDE2 (spliceosome associated SDE2)
- SETD3 (SET domain containing 3, actin N3(tau)-histidine methyltransferase)
- SH3RF1 (SH3 domain containing ring finger 1)
- SLC9A6 (solute carrier family 9 member A6)
- SMARCAD1 (SNF2 related chromatin remodeling ATPase with DExD box 1)
- SNAPIN (SNAP associated protein)
- STAM (signal transducing adaptor molecule)
- STAT2 (signal transducer and activator of transcription 2)
- STUB1 (STIP1 homology and U-box containing protein 1)
- SVIP (small VCP interacting protein)
- TBCE (tubulin folding cofactor E)
- TIPRL (TOR signaling pathway regulator)
- TLN2 (talin 2)
- TMEM201 (transmembrane protein 201)
- TRIM16 (tripartite motif containing 16)
- TUFT1 (tuftelin 1)
- UBE2V2 (ubiquitin conjugating enzyme E2 V2)
- UBL5 (ubiquitin like 5)
- UBP1 (upstream binding protein 1)
- VIP (vasoactive intestinal peptide)
- VPS28 (VPS28 subunit of ESCRT-I)
- VPS4A (vacuolar protein sorting 4 homolog A)
- WDR4 (WDR4 tRNA N7-guanosine methyltransferase non-catalytic subunit)
- WDR44 (WD repeat domain 44)
- WDR70 (WD repeat domain 70)
- YRDC (yrdC N6-threonylcarbamoyltransferase domain containing)

Link: https://cellmodelpassports.sanger.ac.uk/passports/SIDM00411
